Limbic system neurons in Cerebrum
Homo sapiens, Enrichr library Descartes Cell Types and Tissue 2021

Set type: marker genes of a cell type
Resource: https://descartes.brotmanbaty.org/bbi/human-gene-expression-during-development/

Genes (25):
- LINC00868 (long independently transcribed non-coding RNA 868)
- CPNE4 (copine 4)
- HACD1 (3-hydroxyacyl-CoA dehydratase 1)
- OVCH2 (ovochymase 2)
- CRTAC1 (cartilage acidic protein 1)
- RNF220 (ring finger protein 220)
- SAMD5 (sterile alpha motif domain containing 5)
- DMKN (dermokine)
- PTPN3 (protein tyrosine phosphatase non-receptor type 3)
- TMEM215 (transmembrane protein 215)
- HSD11B2 (hydroxysteroid 11-beta dehydrogenase 2)
- SH2D5 (SH2 domain containing 5)
- NTF3 (neurotrophin 3)
- SYNE4 (spectrin repeat containing nuclear envelope family member 4)
- BDNF (brain derived neurotrophic factor)
- CRH (corticotropin releasing hormone)
- FSHR (follicle stimulating hormone receptor)
- GLB1L3 (galactosidase beta 1 like 3)
- PROX1-AS1 (PROX1 antisense RNA 1)
- NTS (neurotensin)
- OPRK1 (opioid receptor kappa 1)
- CHRNA2 (cholinergic receptor nicotinic alpha 2 subunit)
- NEFL (neurofilament light chain)
- HPSE2 (heparanase 2 (inactive))
- SYNPO2 (synaptopodin 2)
